GO term: negative regulation of canonical NF-kappaB signal transduction
Species: Canis lupus familiaris
Database: Gene Ontology annotations
Description: Any process that stops, prevents, or reduces the frequency, rate or extent of a canonical NF-kappaB signaling cascade.
Identifier: GO:0043124
Synonyms: down regulation of I-kappaB kinase/NF-kappaB cascade; down-regulation of I-kappaB kinase/NF-kappaB cascade; downregulation of I-kappaB kinase/NF-kappaB cascade; inhibition of I-kappaB kinase/NF-kappaB cascade; negative regulation of I-kappaB kinase/NF-kappaB cascade; negative regulation of I-kappaB kinase/NF-kappaB signaling
Parent terms: is a regulation of canonical NF-kappaB signal transduction; is a negative regulation of intracellular signal transduction
Regulates: negatively regulates canonical NF-kappaB signal transduction
Aspect: biological process
Evidence codes: IBA biological aspect of ancestor; IEA electronic annotation

Genes annotated directly (4):
- NFKBIL1 (NFKB inhibitor like 1): involved in, IEA; IBA
- SIVA1 (SIVA1 apoptosis inducing factor): involved in, IBA
- TNFAIP3 (TNF alpha induced protein 3): involved in, IBA
- NLRX1 (NLR family member X1): involved in, IBA

Genes annotated directly: involved in, IEA (39):
- USP20 (ubiquitin specific peptidase 20)
- ESR1 (estrogen receptor 1)
- NLRP6 (NLR family pyrin domain containing 6)
- CCDC22 (coiled-coil domain containing 22)
- CACTIN (cactin, spliceosome C complex subunit)
- CYLD (CYLD lysine 63 deubiquitinase)
- TANK (TRAF family member associated NFKB activator)
- IRAK1 (interleukin 1 receptor associated kinase 1)
- TGFBR3 (transforming growth factor beta receptor 3)
- SNIP1 (Smad nuclear interacting protein 1)
- NR1D1 (nuclear receptor subfamily 1 group D member 1)
- PPP2CB (protein phosphatase 2 catalytic subunit beta)
- TNIP1 (TNFAIP3 interacting protein 1)
- RHOH (ras homolog family member H)
- NLRC5 (NLR family CARD domain containing 5)
- NR1H4 (nuclear receptor subfamily 1 group H member 4)
- TMC8 (transmembrane channel like 8)
- RIPK1 (receptor interacting serine/threonine kinase 1)
- SPI1 (Spi-1 proto-oncogene)
- TLE1 (TLE family member 1, transcriptional corepressor)
- ANXA4 (annexin A4)
- PYCARD (PYD and CARD domain containing)
- FAF1 (Fas associated factor 1)
- NKIRAS2 (NFKB inhibitor interacting Ras like 2)
- TSPAN6 (tetraspanin 6)
- CARD8 (caspase recruitment domain family member 8)
- TRIM28 (tripartite motif containing 28)
- NKIRAS1 (NFKB inhibitor interacting Ras like 1)
- IRAK2 (interleukin 1 receptor associated kinase 2)
- ARRB2 (arrestin beta 2)
- ITCH (itchy E3 ubiquitin protein ligase)
- RIOK3 (RIO kinase 3)
- USP10 (ubiquitin specific peptidase 10)
- CHRNA7 (cholinergic receptor nicotinic alpha 7 subunit)
- AZI2 (5-azacytidine induced 2)
- FBXO7 (F-box protein 7)
- CD200 (CD200 molecule)
- TAX1BP1 (Tax1 binding protein 1)
- MAPKBP1 (mitogen-activated protein kinase binding protein 1)

Genes annotated directly: involved in, IBA; IEA (7):
NLRP12, LOC102157101, NLRC3, TRIM59, OTUD7B, C15orf39, NFKBIA
